WAY-297836
Homo sapiens, Probes & Drugs

Targets (6):
- MAPT (microtubule associated protein tau): biochemical pActivity 5.05
- SMN1 (survival of motor neuron 1, telomeric): biochemical pActivity 4.95
- NPC1 (NPC intracellular cholesterol transporter 1): biochemical pActivity 5.4
- ALDH1A1 (aldehyde dehydrogenase 1 family member A1): biochemical pActivity 4.7
- FFP: biochemical pActivity 4.4
- RAB9A (RAB9A, member RAS oncogene family): biochemical pActivity 5.7
